# sperm mitochondrial sheath

Organism: Macaca mulatta
Source: Gene Ontology annotations
Aspect: cellular component
Evidence codes: IEA electronic annotation

The tightly packed helical sheath of ATP-producing mitochondria restricted to the midpiece of the sperm flagellum.

Genes annotated directly (3):
- AK2 (adenylate kinase 2): located in, IEA
- GK2 (glycerol kinase 2): located in, IEA
- IRGC (immunity related GTPase cinema): located in, IEA

Identifier: GO:0097226
Parent terms: is a cellular anatomical structure; part of sperm midpiece
